Increased B Cell Number (MP:0005014)
Mus musculus, Enrichr library KOMP2 Mouse Phenotypes 2022

Set type: genes associated with a phenotype
Resource: https://www.mousephenotype.org/

Genes (9):
Acp2, Clpp, Elk4, Fam234b, Kdm4c, Nr1d2, Pja1, Rhbdf2, Tnfrsf1b
